Set: imbalance
Species: Homo sapiens
Database: Harmonizome dataset GeneRIF Biological Term Annotations
Set type: biological term
Association: gene-biological term associations from literature-supported statements describing functions of genes
Measurement: association by literature curation

Genes (228):
ABCB1 ABCC6 ACE ACE2 ADA ADAMTS13 ADAR ADIPOQ ADIPOR1 ADIPOR2 AGTR1 AGTR2 AKT1 ANGPT1 ANGPT2 APAF1 APOE APP ARG2 ATP7B AURKA BAD BAX BCL2 BDNF
BLM BMPR2 BRCA1 BRCA2 BTG2 CAMK4 CAPN5 CCL2 CD163 CD28 CD82 CDH1 CDK1 CFTR CHST11 COL11A1 COL4A2 COL4A5 CPS1 CREM CRIM1 CST3 CTLA4 CTNNA1 CTNNB1
CTSL CXCR3 CYFIP1 CYP19A1 CYP3A4 DLL4 DYRK1A EDN1 EGFR EGLN2 ELANE EMSY ERBB2 ESR1 ESR2 F12 F3 F8 FAS FASLG FASN FGF2 FHIT FOXP3 FST
FTL GATA3 GDF5 GGT2P GHRL HGF HIF1A HIF1AN HLA-DQB1 HLA-E HMOX1 HRAS HSD17B10 HSPB1 HTN3 HTR1A HTR3B HTRA2 HTT ICOS IFNA2 IFNG IGAD1 IGF1 IGFBP3
IL10 IL11 IL12A IL17A IL18 IL18BP IL1B IL1R1 IL23A IL6 INHA INHBB JAK2 KLF6 KLRB1 KLRK1 KRAS KRT18 KRT8 LAIR1 LEP LEPR LGALS9 LGR4 LMNA
MAPK14 MAPK3 MAPT MDM2 MET MIR223 MIR224 MMP1 MMP2 MMP3 MMP9 MPO MTOR MYC MYH7 NEWENTRY NGFR NIP7 NIT2 NOS3 NOTCH1 NOX4 NPC1 NR1H4 NTRK2
OGG1 PAK1 PDGFA PEA15 PGR PI3 PICALM PIWIL2 PKNOX1 PLA2G7 PLAGL1 PLAT PLCB1 PLN PON1 PPARG PRKACA PRNP PROK1 PSEN1 PTEN RACK1 RARB RASEF RB1
RBM14 RBM4 RTN3 RUNX3 SCGB1A1 SERPINA1 SERPINE1 SHBG SIRT1 SLC19A2 SLC40A1 SMAD4 SNCA SOCS1 SOCS3 SOD1 SOD2 SOX9 SPINT2 SRPK1 STAT1 STAT3 STAT5B STX1A STXBP1
TBX21 TCF21 TERT TFPI TGFB1 TIMP1 TIMP2 TIMP4 TK2 TLR3 TNF TNFRSF11B TNFSF11 TNFSF12 TNFSF15 TOR1A TP53 TRPV4 TXN TYMS UCHL1 VDR VEGFA VIP VWF
XAF1 XDH XIAP
